nucleotide
Homo sapiens, Harmonizome dataset GeneRIF Biological Term Annotations

Set type: biological term
Association: gene-biological term associations from literature-supported statements describing functions of genes
Measurement: association by literature curation

Genes (1872):
USB1, LTBP1, ARVCF, VAV1, AMPD1, ABCC2, TKTL1, RUNX3, GHRH, ID3, ANKRD27, CDK5RAP2, CD40LG, FGF10, MBD4, PBX1, TG, DEFB1, RAPGEF6, TPM1, LILRB4, CCDC88A, TECTB, ERG, PMS2,
STAT3, ARHGEF1, TMEM106B, LHX8, G6PC2, CYP2J2, IL6R, GAK, RCC1, MIR26B, TSSK4, CDKN2B, RB1, CDKN1A, HBA2, CD46, HSD17B2, SORL1, NUDT1, RABGEF1, F8, MS4A2, CRHBP, FUT1, GAD1,
NOS2, BCL2, GEMIN2, VAV2, NR1H2, TGM2, ARHGEF17, TERT, ARID5B, PTGDS, TAP2, HSD11B2, PARN, SLC30A8, LPA, AKAP13, LPIN1, POU2F1, TP53BP1, IL1RAPL2, SFTPB, PITX3, GIT1, MLC1, CDK2,
STUB1, BTNL2, MMP2, CHRNB3, MTNR1B, DAZL, AANAT, PAH, ANXA11, MIR608, PRLR, VCAM1, KL, NUDT12, SSX1, RGP1, SNHG32, FOLR1, ING2, ING1, TNFAIP2, GHSR, TAC3, BMAL1, MAP4K2,
NLRP3, RETN, LMX1B, GPX4, CCDC120, SMPD1, TAL1, CYP1A2, HLA-DQB1, SLC22A9, TNFRSF10A, PCK1, KRT14, CD36, PRUNE2, SERPINA1, MMP13, ERMAP, MCM8, RUNX2, STX1A, DGCR8, XDH, COL8A2, FDPS,
ALOX15, CLPTM1, SOX17, GSTT1, APLNR, BCL2A1, CRP, DGKH, ACTB, CAV1, DEFA5, ATP1A3, FUT2, PTPN13, RRM2B, HSD11B1, MAPT, GRN, SLC38A9, WDR11, HOXB5, NPY2R, SLC15A4, PLIN1, PDGFC,
PUDP, IL10, CNBP, FADS2, NPAS2, GC, APTX, RGS7, ACADS, ZNF577, ABCC8, RAD51C, UGT2B7, PCSK2, NBN, HLA-DRA, ORC1, NFKBIA, HINT1, IL7R, DISC1, FSHR, RAB3IL1, SLC1A2, NRGN,
TIMP3, PSIP1, PPP3CC, PDLIM5, SMAD2, GPR50, SLCO2B1, CYTH2, HSPA5, DSG4, MCF2, MT2A, LAMB3, DNASE1, IL10RA, ALDH2, TCF4, THBS1, PPEF1, MBL2, CHRNB4, HSD17B10, ATF6, ITGA2B, FLNB,
NOD2, CCL11, GRM8, AKR1C3, IL19, NTRK2, RHOQ, HSPA8, CASP7, NRXN3, LTF, PON1, KRAS, CD209, IL2RA, MYO6, LPL, GIMAP5, ARMS2, APOA4, TMEM47, DKK1, IRS2, HERC1, PECAM1,
UTS2B, CD276, MMP12, ZEB1, P2RX1, HPSE, SIL1, TRPM7, SMIM1, NPHS2, C3, STAT1, AGT, EMSY, CASQ1, TGFBR2, PRKG1, STAT6, ZEB2, CYP4F2, ADH7, SHMT1, PDE4D, BST1, PPARG,
POLA1, RARB, RAD51B, MYH9, XIAP, ALOX12, GHRL, RRM1, G6PC1, ABCC3, ENTPD1, RBL1, APAF1, APOE, CACNA2D2, MUTYH, XYLT1, CTXN3, GALT, CASP10, CYP2W1, NEIL1, CXCR2, RASGRP3, CA9,
HBS1L, TYMS, IGF2, MAPK14, SCN5A, TLR9, LILRB1, SOCS1, NLRC4, SAA1, SLC25A5, AGTR1, HTR1B, XRCC5, ALAD, LPAL2, NPBWR1, SULT1A1, ATP6V0A4, GRIK4, H2AX, SOX2, SACS, C2CD4A, SLC25A4,
DPH3, FABP4, DRD1, IGES, ARHGEF4, FCER2, OPA1, ERAP1, CHRNA7, APOM, NFKB1, TNFSF13B, HRNR, TPH2, FAN1, SPATA13, BAX, MDM2, IGFBP5, PAX4, HABP2, ADH4, NOS1AP, KCNH5, LIG1,
RNR2, CELF1, RAP1GDS1, CEBPA, SIAH2, BCL2L11, RAB3A, KLF5, FLT1, RTN4, UGT2B10, F12, SYNE1, MRE11, KCNH2, FPR1, SCN10A, FTCDNL1, DDB2, UTS2R, ARNT, NFKB2, IRF1, SLC24A5, RRM2,
HSPB1, RHCE, TNFRSF13B, PLA2R1, PPP2R2B, MPDZ, SLC6A14, AGO2, ANGPT2, DMD, SCN1A, ESR1, IRF6, ITSN1, CSH1, HSPD1, KCNK10, ABCD1, PROM1, IFNL4, ACE2, PDGFD, ABCB4, TLR2, SLCO1B1,
SERPINA4, MCHR1, AKTIP, FCRL3, CSF3R, IL33, SMARCA4, LDLR, ATP1A2, COL1A1, IRF7, SLC45A2, GRIA2, APOC2, APOBEC2, C2CD4B, SORBS2, IGSF6, ARHGEF7, ADGRG6, LIPC, NTNG1, ANKS1B, HRAS, CLOCK,
MARK2, IL2RB, POLG, ARHGEF2, TNFRSF11B, TBX21, PAX2, CD101, ARRB1, CDKN2B-AS1, TP53BP2, NCAM1, IFNL3, SLCO1A2, AQP4, GZMB, HNF4G, OPRL1, BMP6, PIP4K2A, APOB, AMER2, PSORS1C1, RHOC, CGB5,
MSLN, IRF8, TREM1, TGM1, F7, FAAH, UCP1, COL7A1, IL13RA2, GSTZ1, DNMT3A, PACS1, LCT, MAN2B1, MFRP, TDG, FGD4, SLC35C1, IL13, NMNAT1, CCKBR, TSPO, JAK2, ADRB1, GFPT1,
G6PD, ASCL1, SLC40A1, CCNE1, GPSM1, SMARCB1, FOLR2, CTNND2, DNAJC5, IL16, IFNK, CLEC4A, AS3MT, CORIN, STRN3, AHR, CLN3, EZR, ACLY, ICOSLG, AQP5, TPMT, AGK, CNR1, ARF6,
PTGIS, XRCC1, HSP90AA1, CYP24A1, ERCC3, CYBB, IDS, FMR1, SRD5A2, HMGB1, RAB4A, SLC46A2, DPP10, SPRY2, MIR100HG, GHR, ARL6IP5, ALAS2, RAPGEF3, MIR433, FABP2, LRP2, TIAM1, TIPARP, TRBV20-1,
BPI, UGT2B17, CHDH, PPP1R17, SLCO3A1, FOXJ1, APOC1, RASSF4, PPIP5K2, PCLO, DENND4C, CCL5, TCIRG1, FBN3, IGFBP3, SMAD3, HPRT1, GSDME, PPA2, NRG1, NQO1, IL17A, ULK1, FOXL2, TSHR,
NNAT, CAPG, CENPW, CHIA, MIR7-1, GSTM1, KNG1, CEP164, SPI1, JAK1, IL3, CFP, DTNBP1, CFI, MIR149, IL1A, MSH2, CXCR1, OPRM1, SLC28A2, MACC1, RAD9A, CBS, MPL, DLG3,
SLC22A4, GBP1, PTGER3, GIP, SRD5A1, POLL, EP300, ARHGEF6, PREX1, KCNE5, TLR6, VPS4B, TULP1, SHH, TMPRSS11A, HLA-DPB1, MX1, SLC5A7, GSTO1, PMCH, TET2, HBB, NTRK1, NME1, KCNJ5,
ME2, PLXNB1, CYP2D6, SLC28A3, PGR, RGS17, XAB2, TP53, OFD1, KIF21A, STAT4, GSTM4, REV3L, LEPR, SLC6A4, NDEL1, CHRM3, FGA, BET1L, CHEK2, GDF15, BTK, ADRB2, TIMP2, IFNL2,
MMP3, RET, IL12RB2, TNFAIP3, NPR3, SLC25A17, FGFR2, UROS, AIP, CISH, GABPA, CD177, CRTC1, PDYN, GGCX, FKBP5, LARS2, ACSL4, CMTR2, HTR2A, GPHN, PLD2, KIF1A, BIRC5, FOXE1,
SH2B1, TOX3, CYP27B1, STXBP1, TYMP, IGF2BP2, PARK10, CCL26, ATR, RORC, TCF7L2, PICALM, SMN2, LMX1A, ARC, GCKR, BMP4, NCOA3, RXRG, CFHR4, MAPK3, FCN1, CYP1A1, SREBF2, ERCC4,
FHOD3, GDAP1, AKR1B1, PTH, BCR, NRF1, GABRA4, CHD1L, SBDS, EVI5, VWF, ACVRL1, GH1, SHC1, CD47, CA6, MUC3A, CYP19A1, TAGAP, CFLAR, CD81, HESX1, TNFSF15, CDKN1B, MTX1,
EDN1, RPH3A, PSMB5, ARHGAP44, NAV1, HLA-E, MAP3K1, KCNJ3, CRHR2, LUM, FOXC2, LGALS2, COL6A5, GSK3B, CYP21A2, BMI1, CCNH, CYB561, COL1A2, CILP, CTNNB1, MT-TD, ITPKC, CCL2, APOC4,
CYLD, POLR2A, KLRK1, DDR1, NOD1, STEAP4, CBL, RHOB, NGF, IGF2R, MAPK1, ABO, BCO1, DDX5, CYP11B2, MYBPC3, IL1R1, CCND1, CD4, TAS2R38, CIT, GRIA3, PTPRC, SPP1, FGF1,
ENG, IL12A, IRF5, ADRA1B, SMAD6, TFPI, THBS2, VAX2, SLC25A6, CYP2A6, ADAM12, CARD9, CYP7A1, ISL1, SSTR2, CHGB, PLEKHG2, VAV3, IL4, BNC2, MICA, CIITA, IMPA2, IL1RN, S100A10,
ERCC5, CCN2, ELMO1, ADCY6, HIVEP3, HMGB2, GAS6, CIDEA, CNP, CAPN5, GRIK2, NTSR1, MLH1, VHL, PRO2268, NPHS1, SOD1, FKTN, GRM3, SERBP1, KRT3, NR5A2, IKZF1, UHRF2, DSG1,
RNF8, CDA, DEFB4A, BDNF, VDR, RASGRF1, IL15, EGFR, ALOX5, TK1, CYP2C8, POMC, IRF4, PRRC2A, LMNA, HOXA@, AKT1, FCGR3A, FOSB, CKMT2, RAD23A, OAS2, MTHFD1L, ERCC1, BRSK1,
POLM, SELENOP, UGT1A1, PDCD6, BACE1, TAMALIN, RELN, SFTPA1, IL23R, MTNR1A, ANO3, CTNNAL1, HNF1B, ZNF711, RAB33B, LDLRAP1, POU3F4, TMEM70, ARHGEF5, RPGRIP1L, KCNH1, CXCL8, ANXA7, CHRNB1, NAT2,
IL10RB, NPC1L1, LSAMP, TRMU, MTOR, PAPPA2, COL9A1, FGFR4, FANCD2, MT-ND1, DAOA-AS1, PHLDB1, PRM2, KRT74, DRD2, ARHGEF3, TARDBP, CBLN2, TAS2R13, WDR36, SLC25A5P8, INSIG2, MTR, RAB6A, IQSEC2,
TAP1, MAP2K5, PTGFR, KIR2DL2, SELPLG, SSTR5, SLC22A8, KRT81, VEGFA, KIF11, TPH1, NFE2L2, NPY5R, IFNG, MTARC2, IFITM2, RAB10, CARD8, ESRRA, TECTA, PROC, OAS3, ARHGEF10, RNF114, GREM1,
CDC42, FLT4, IL27, CCR2, GPR174, PAX9, DAPK1, NLGN1, SORCS1, CACNA1C, FOXP3, PSAT1, SLC22A12, CPT1B, FADS1, CETN2, RHOA, HOXD@, CCND2, BHMT, KCNN3, HLA-DPA1, CYP26B1, ABCC4, HLA-DRB1,
RNASEL, ARHGDIA, ICOS, CFDP1, OAS1, LRRK2, ETS1, SDHB, HEMK2, HSD3B1, IDH3A, IFI30, SULT2A1, TAC4, MIR325, APOA1, ATP5F1A, HLA-A, IGF1R, BCKDHA, MERTK, ELAC2, PRKCH, RNASET2, IL21,
CHRNA4, HLA-G, ENPP1, SLC2A5, PTPN1, HGF, PRKCG, CCR6, KHK, GNL3, COL17A1, PDGFRA, LAMC1, TNFRSF11A, TP73, GRB2, DIPK1A, SPNS1, ABCA1, PCDH15, CDH1, HK1, AGTRAP, CYP51A1, IL2,
POLI, UBE2E2, EXOC2, XRCC3, EIF4A2, EPHX2, MS4A4A, TRB, MAOB, C1QA, STK11, IFNW1, HNRNPU, FBXW7-AS1, ADTRP, HSPA1B, DNASE1L3, MGLL, NAT1, CES2, USH2A, ELOVL4, PEX5L, ATP1A1, NEFL,
TAX1BP3, KLK10, CYP2B6, SMUG1, MMP9, SMAD7, IMPDH1, KALRN, RASGEF1B, DOCK4, RASGRP1, CHIT1, TCN2, SLC26A2, CALR, RMST, ITPA, CHRNA6, APOA5, XRCC2, NPPC, ECE1, ANP32A, CXCR5, LPIN2,
ADAMTS13, WFS1, RAPGEF2, PPARGC1A, EYS, TFAM, F5, IFNGR1, LBX1, MTHFS, PRKCB, GALK1, SCARB1, HSP90AA2P, TNFSF4, TLR7, VWA2, AR, RPGR, GSTA5, NEWENTRY, SOD3, IMPDH2, HIPK2, UCP2,
MMS19, DIRAS2, NR1I3, TIAM2, PALLD, FOS, RAD52, GRIK3, CAMK2D, SMPDL3A, ODC1, STAT5B, OLR1, NR3C2, IGFBP2, GAL, P2RY1, MYOC, ESRRG, P2RY2, TMPRSS2, CASP1, ROPN1L, MYC, PACRG,
APEX1, NOS3, SLC18A2, PARK16, RAD23B, ELN, SMPD3, ADARB1, AXIN2, PRDX3, MT-CO1, CUBN, PRKN, APOBEC3G, MAP2K4, PLCB3, TNRC6A, PLP1, OLFM4, PTPRJ, GTF2H4, MECOM, DDB1, KRT12, AKAP9,
MAOA, SLC16A2, MYD88, IFIH1, MT-CO3, BABAM1, CAST, GRIN3A, ADRA1A, SNX5, DAO, SUMO4, RAD50, APC, BCL10, RAB5A, MTUS1, ADCY7, FRMD4A, PROX1, HMHB1, GCK, TNNT3, ADCYAP1R1, SOS2,
LINGO1, FGG, CD44, GSTA2, PMM2, LEP, ADAM18, NGDN, ARHGEF18, HTRA1, COL25A1, MPZ, EPHX1, MLXIPL, MIR133B, ABCC6, SULT1A3, WT1, GABRE, IL6, DHCR7, GATA2, NANOS1, NF1, HMG20B,
DUSP10, SPINK5, CNGB1, NR1I2, ANXA2, ADAR, ALB, FUT9, RAB27A, PCGF2, GFI1, CCM2, CMC2, GNB5, MLKL, RAD51D, RPA1, CYP17A1, GABRQ, KIF1B, PSEN2, ZNF652, CYP2S1, ITGA2, RAG1,
SLX4, PTGS2, CXCL1, FCER1A, STXBP5L, MZF1, RYK, JUN, PRPH2, GIPC1, DIO2, TSLP, PHF11, SLC22A1, ACACA, RPS6KA6, PLAUR, MSN, GSTP1, EWSR1, CASP9, CD72, P2RX3, SULF2, TLR3,
CAPN10, TLR10, SLC2A9, POT1, ESR2, PTGER4, SREBF1, MTAP, PTGES2, AMELX, POLH, ARHGAP45, MAP2K1, GABRB2, DOCK9, CD33, KCNJ6, MTHFR, TXNRD2, FGB, COLQ, ANXA5, GIT2, GLDC, IL18R1,
IL4R, ZFAT, MECP2, SLAMF1, KLC1, HSPA2, CREM, UGDH, ZNF804A, ATP6V1B1, SERPINE1, TNFRSF1A, SLC39A6, ORC2, RPL5, CAT, ARHGEF12, CYP8B1, GPX1, IRGM, ADM, PTEN, L2HGDH, CPB2, MEFV,
ATP7B, ADIPOR1, GLIS3, NDUFV2, CD24, HHEX, IDE, CAPNS1, IL18, PLA2G4C, RAPGEF4, AGL, SLC23A1, HMX1, ICAM3, CLPS, ADH1B, TNFSF11, SHBG, F13A1, SNX2, KCNK3, UGT1A, GJB1, AUTS2,
HMOX2, SRC, ATM, CLCN2, OXT, HCP5, PGK1, CSE1L, NLRP2, KIR2DS2, VDAC1, BCORL1, UGT1A4, TLR5, GNA12, CASC16, TACR1, GTF2H5, EXO1, SYNJ2, PIK3R1, DOCK7, ABCA2, SLC29A1, NUCB1,
IL17F, LHB, SERPINB2, CYP2R1, BCL11A, SCEL, HTR2B, PSMB8, ABCG8, PRDM1, RAB9A, NLK, GABRG1, PTK2, THRB, GRIN2A, CAPN3, HPGDS, PDLIM1, PIK3CA, CD244, AKR1C1, PTCSC3, SLC2A1, IL20RB,
EDNRA, PSORS1C2, RBM5, ACSM1, TNXB, MRTFA, TDRP, NEDD4, NEGR1, PNPLA6, RAB38, TSPYL2, CYP2E1, SLC22A6, IGFL1, MIF, CASP3, NR5A1, ATXN2, CMA1, CTRC, CMTR1, GNAT2, GCM2, C1QB,
PRDM16, USP26, MIR7-3, SCRIB, MIR140, CYP3A4, SPP2, XPO5, HELQ, DEF6, STK39, ITLN1, TAB2, MTERF1, TNFAIP8, CHRNA3, PRKCZ, RBBP8, RAD51, STING1, ZBTB12, INS, FBN1, MDC1, LTA,
CHRNA5, MT-ND6, CR1, INHBB, ERCC2, CKAP4, ANAPC1, PRKAG2, MTARC1, KEAP1, DRD4, BLID, CXCL10, CCR3, PROSER1, CCL1, PLCE1, LGALS3BP, WRN, PDE6H, FANCA, PEX7, FMO3, MTM1, ABCC1,
BMP7, SFTPC, AURKA, KLK3, DBH, CCNY, ASIP, POLB, TMPRSS6, CHKB, BMP2, PLEC, PRKCA, CTLA4, TNF, ADAM33, RAP2A, GSTT2, NGB, PSMD9, DHFR, P2RY4, AHSG, MIR499A, GALR1,
ADCYAP1, POU5F1, BCL2L1, PTPN2, RXRA, GRIN2B, TWNK, CAV2, CDK1, TERF1, DNAAF4, PPARD, DLX6, GFAP, SLC12A2, DNAH5, DIS3, BCL2L14, GRM1, ABCG2, HIF1A, HLA-C, IHH, IFNGR2, SNCA,
SLC4A1, UBE3A, OCA2, COMP, BCL2L13, TLR1, TRAF1, SIRT1, MSH6, INHBC, MYB, CYP3A7, PDCD1, MIR27A, ASTN2, ARG1, PIN1, ADAM19, SLC6A9, UNC13A, MC4R, FEN1, APP, RAD18, FZD3,
ARHGDIB, CMPK1, IL17RA, AICDA, TSHB, PCSK9, BRAF, HMOX1, TMC8, PNMT, HNF4A, IRAK1, NIN, FBXW11, ARHGEF9, F2RL3, F11R, ECM1, MMP8, RHO, ABCA4, IGF1, APOL3, HLA-B, FOXP2,
P2RY12, TJP1, THBD, CBR1, SLC6A3, KIT, CUX1, CYP27A1, CADM1, CHMP4C, BRCA2, HSP90AB1, IL15RA, CD14, RIOX2, GJB2, F2, PSD4, CASR, DCUN1D1, RPTOR, RAC1, RGS4, CAV3, CACNB4,
TRPV3, ALCAM, VKORC1, KLF14, TOR1A, NR4A2, KCNMB1, ACTN4, HMBS, PADI4, LOXL1, IQGAP1, FASN, IL12B, NPY, MIR196A2, AGRP, CREBBP, MAP3K4, C9orf72, HTR1A, ADORA2A, SLC2A4, TYK2, MSH3,
CACNA1E, P2RX7, HTR3B, SH2D1A, INSR, TBX19, NOS1, CHI3L1, AKR1C2, SLC24A2, VCAN, SLCO1B3, ACO1, MT-ATP6, TBX6, SKAP1, FAS, RARA, TACR3, GNB3, DOCK1, TKT, PLAU, CHRM2, LBP,
LSP1, EDNRB, DLG4, LMNB1, MIR26A1, KRT9, CREB1, CASP5, EIF2B5, PLXNB2, DDC, PREX2, COMT, PNPO, VAMP7, ADIPOQ, TLR8, HBFQTL4, APBB1, CFTR, SH3PXD2A, SS18L1, HLX, CHRM1, PLA2G7,
DNMT3B, CYP2A13, MIR137, ANKH, TSC1, CTSA, GOSR2, KISS1, ZDHHC8, MTTP, CD6, OPRK1, PTGER2, MYO7A, CETP, HSD17B1, IL1B, PLTP, GPR17, PFN1, MGMT, AGER, HGD, GRB10, IRS1,
MSTN, CLCN1, BLK, DDAH2, NPY1R, MIR146A, MTMR2, RAB21, BGLAP, NCF2, CDKN2A, CSK, RASGRP4, SERPING1, SLC17A9, PTPN6, PIAS3, HLA-DQA2, LRP5, RBP4, MATN1, ALDH18A1, PAK1, ABCB10, GNAS,
FAM20A, ABCC5, CAMK2A, PTPN11, TP63, LTB, SLC47A1, RP2, WDR1, MTRR, PKNOX1, ANKK1, NCF4, PSEN1, SOD2, DROSHA, RAP1A, LIME1, DAOA, ARHGEF11, CYP2C9, PYCR1, FGF20, AOC1, MIR7-2,
IDDM17, GLO1, CYBA, MPG, OXTR, CASP8, SULT1E1, CCL4L2, GEMIN4, GJD2, SLC22A2, SLC22A5, RUNX1, TCL1A, RECQL4, KCNJ11, ACP3, EGF, PDK2, PTCH1, RAB32, GNAO1, XRCC4, SNAP25, AQP1,
NOTCH4, GNA13, GABRA2, CYP3A5, HRG, BRCA1, TREX1, ITPR3, FHIT, C1QC, UCP3, SOX3, SGK1, PEMT, MMP1, NKX2-3, ATP2A2, RIGI, CLEC16A, APOBR, NLRP1, IRF3, SGTA, HOXD1, NCSTN,
PARP1, MC1R, ITGB3, APOC3, LAMP2, HERC2, ALPK1, ATF3, BRIP1, SLC9A3, MYO9B, CSMD1, KCNQ1, ADCY5, UTS2, AAAS, AIRE, ZBTB46, MIR219A1, CCR5, MIR196A1, CRHR1, CXCL12, SIRPA, LILRB2,
DRD5, ICAM1, OGG1, SRF, MUC1, NQO2, MCF2L, SLC1A1, SERPINB3, PHB1, ERAP2, HP, CFH, TNNI1, MIR184, NR3C1, AMPD2, ABCB1, TNNI3, LIG3, NGEF, GATM, RYR1, TIRAP, TRIO,
MSR1, UGT2B15, ERCC6, MEIS2, DSPP, PLCG1, IKBKG, ABCG5, CDNF, EN1, NHLH2, MIR206, COL5A1, CD226, WEE1, CDKAL1, HNF1A, TGFBR1, DRD3, DEFB103A, AKAP10, RNF7, KDR, KIR2DL4, FCGR2A,
TNFSF8, RNU1-4, PAFAH1B1, PCSK1N, HBBP1, CYP2C19, GFPT2, YY1, CCS, GSTA4, PRM1, CYP1B1, ARCN1, ACE, SLC19A1, GPSM3, UGT1A9, RORA, SFTPD, TLR4, ARF1, CLU, FTO, TRPV1, NRAS,
UGT1A6, HLA-DQA1, NUDT5, TGFB1, TUBE1, KMT2A, XPA, DHX9, TNRC6B, KCNE1, FOLR3, TNFRSF1B, CLPTM1L, ADAM17, STS, SERPINF2, BPNT2, SAT1, SLC26A9, SERPINC1, ADAM10, SLC15A1, RPS19, NR1H3, SOX8,
ERBB2, CSF2, CDK5R1, SLC52A3, DPYSL2, IRAK3, FGFR3, MPO, TBXA2R, TNIP1, IGLC1, GBF1, SLC22A3, SELP, CD40, WNK1, RPS6KB1, RAB8A, HSPA4, HNMT, CEBPD, PTPN22, CNTN2, GNAI1, C5,
IFNA1, GCLC, SLC2A2, GLCCI1, TNFSF10, TAC1, MT-TI, PHLDB2, CX3CR1, XPC, ITSN2, ABCB11, MBP, RGS2, HMGCR, PIF1, XRCC6, SMN1, PNPLA3, DCX, SGIP1, KCNE4
